GO term: wide pore channel activity
Species: Macaca mulatta
Database: Gene Ontology annotations
Description: Enables the energy-independent facilitated diffusion of propanediol through a large pore, un-gated channel. Examples include gap junctions, which transport substances from one cell to another; and porins which transport substances in and out of bacteria, mitochondria and chloroplasts.
Identifier: GO:0022829
Synonyms: non-gated, wide pore channel activity
Parent terms: is a channel activity
Child terms with annotated genes: gap junction channel activity (19); gap junction hemi-channel activity (4)
Aspect: molecular function
Evidence codes: IBA biological aspect of ancestor; IEA electronic annotation

Genes annotated directly (7):
- GSDMD (gasdermin D): enables, IEA
- GSDME (gasdermin E): enables, IBA; IEA
- MPEG1 (macrophage expressed 1): enables, IEA
- PANX1 (pannexin 1): enables, IBA
- PANX2 (pannexin 2): enables, IBA
- PANX3 (pannexin 3): enables, IBA
- PRF1 (perforin 1): enables, IBA; IEA

Genes annotated directly: contributes to, IEA (6):
- C6 (complement C6)
- C7 (complement C7)
- C8A (complement C8 alpha chain)
- C8B (complement C8 beta chain)
- C8G (complement C8 gamma chain)
- C9 (complement C9)

Further genes annotated to more specific terms (18):
- GJC2 (gap junction protein gamma 2)
- GJA3 (gap junction protein alpha 3)
- GJD4 (gap junction protein delta 4)
- GJA1 (gap junction protein alpha 1)
- GJA4 (gap junction protein alpha 4)
- GJB3 (gap junction protein beta 3)
- GJC1 (gap junction protein gamma 1)
- GJD3 (gap junction protein delta 3)
- GJC3 (gap junction protein gamma 3)
- GJA10 (gap junction protein alpha 10)
- GJB2 (gap junction protein beta 2)
- GJA5 (gap junction protein alpha 5)
- GJB6 (gap junction protein beta 6)
- GJB5 (gap junction protein beta 5)
- GJD2 (gap junction protein delta 2)
- GJB4 (gap junction protein beta 4)
- GJB1 (gap junction protein beta 1)
- GJA8 (gap junction protein alpha 8)
